GOMF_SHORT_CHAIN_CARBOXYLESTERASE_ACTIVITY
Mus musculus, MSigDB 2026.2.Mm, GO molecular function

short-chain carboxylesterase activity

Exact source: GO:0034338

Members (7):
- Lipc (lipase C, hepatic type)
- Aadac (arylacetamide deacetylase)
- Abhd3 (abhydrolase domain containing 3)
- Abhd15 (abhydrolase domain containing 15)
- Cel (carboxyl ester lipase)
- Abhd2 (abhydrolase domain containing 2)
- Siae (sialic acid acetylesterase)
